Organism: Rattus norvegicus
Source: Gene Ontology annotations
Aspect: molecular function
Evidence codes: IBA biological aspect of ancestor; IEA electronic annotation; ISO sequence orthology; ISS sequence or structural similarity

Genes annotated directly (6):
- Atf4 (activating transcription factor 4): enables, ISS; IEA; ISO
- Crtc1 (CREB regulated transcription coactivator 1): enables, IEA; IBA; ISO
- Crtc2 (CREB regulated transcription coactivator 2): enables, IEA; IBA
- Crtc3 (CREB regulated transcription coactivator 3): enables, IEA; IBA
- Ddit3 (DNA-damage inducible transcript 3): enables, ISS; ISO
- Sik1 (salt-inducible kinase 1): enables, ISS; IEA; ISO

Genes annotated directly: enables, ISO (4):
- Atf2 (activating transcription factor 2)
- Icmt (isoprenylcysteine carboxyl methyltransferase)
- Creb3
- Crebbp (CREB binding lysine acetyltransferase)

GO term: cAMP response element binding protein binding
Binding to a cAMP response element binding protein (a CREB protein).
Identifier: GO:0008140
Synonyms: 3',5' cAMP response element binding protein binding; 3',5'-cAMP response element binding protein binding; adenosine 3',5'-cyclophosphate response element binding protein binding; CREB binding; cyclic AMP response element binding protein binding
Parent terms: is a DNA-binding transcription factor binding
